GO term: embryonic organ morphogenesis
Species: Sus scrofa
Database: Gene Ontology annotations
Description: Morphogenesis, during the embryonic phase, of a tissue or tissues that work together to perform a specific function or functions. Morphogenesis is the process in which anatomical structures are generated and organized. Organs are commonly observed as visibly distinct structures, but may also exist as loosely associated clusters of cells that work together to perform a specific function or functions.
Identifier: GO:0048562
Parent terms: is a animal organ morphogenesis; is a embryonic morphogenesis; part of embryonic organ development
Child terms with annotated genes: embryonic heart tube morphogenesis (20); ear morphogenesis (28); embryonic eye morphogenesis (16); embryonic digestive tract morphogenesis (7); notochord morphogenesis (2); embryonic skeletal system morphogenesis (29); otic vesicle morphogenesis (1)
Aspect: biological process
Evidence codes: IEA electronic annotation

Genes annotated directly: involved in, IEA (5):
NOG FGFR2 NEUROD1 NIPBL RBP4

Further genes annotated to more specific terms (92):
IHH, STRA6, KCNQ1, PPP1R35, TH, DYNC2I1, HOXD9, POU3F4, NECTIN1, HOXC11, HOXA4, DVL1, DSCAML1, SMO, FOXF1, GSC, SOD1, HOXC9, NOTCH1, ASB2, SIX2, PDGFRA, GATA4, PROX1, MFAP2,
ID2, CTNNB1, EFEMP1, PHACTR4, ALX1, EIF4A3, HOXB3, PLS1, LRIG1, TWIST1, LRIG3, HOXD3, TTC39C, HOXA1, SLC44A4, HOXB4, LOC106505595, SOX17, TCF21, MEF2C, CLRN2, HIPK1, SPARC, HOXA3, FOXF2,
NPHP3, MYO6, WHRN, EYA1, HES1, IRX5, HOXD11, CCDC40, HOXD4, APLNR, HIPK2, SOX9, LHX1, OTOP1, HOXC4, SOX11, DLL1, DVL2, SIX3, FOXH1, CHD7, TBX20, TIFAB, FBN1, OSR1,
HOXA9, HOXB9, FBN2, EDNRA, MFAP5, EPHB2, ENG, HOXA11, FOXL2, MYO3B, VANGL2, MESP1, MTHFD1L, SOBP, NEUROG1, DNAAF1, CRB2
